GPR37
Homo sapiens, miEAA, miRTarBase mature

microRNAs (4):
- hsa-miR-192-5p
- hsa-miR-215-5p
- hsa-miR-335-5p
- hsa-miR-98-5p
